Organism: Canis lupus familiaris
Source: Gene Ontology annotations
Aspect: cellular component
Evidence codes: IEA electronic annotation

Genes annotated directly (3):
- GLRB (glycine receptor beta): part of, IEA
- GLRA1 (glycine receptor alpha 1): part of, IEA
- GLRA3 (glycine receptor alpha 3): part of, IEA

GO term: glycine-gated chloride channel complex
A protein complex that forms a transmembrane channel through which chloride ions may pass in response to glycine binding to the channel complex or one of its constituent parts.
Identifier: GO:0016935
Parent terms: is a chloride channel complex; is a plasma membrane protein complex
